GO term: learning or memory
Species: Xenopus tropicalis
Database: Gene Ontology annotations
Description: The acquisition and processing of information and/or the storage and retrieval of this information over time.
Identifier: GO:0007611
Parent terms: is a behavior; is a cognition
Child terms with annotated genes: learning (8); memory (5)
Aspect: biological process
Evidence codes: IEA electronic annotation

Genes annotated directly (1):
- app (amyloid beta precursor protein): acts upstream of or within, IEA

Further genes annotated to more specific terms (13):
- shank3 (SH3 and multiple ankyrin repeat domains 3)
- camk2a (calcium/calmodulin dependent protein kinase (CaM kinase) II alpha)
- shank2 (SH3 and multiple ankyrin repeat domains 2)
- plcb1 (phospholipase C beta 1)
- egr1 (early growth response 1)
- shank1 (SH3 and multiple ankyrin repeat domains 1)
- nrxn2 (neurexin 2)
- nrxn3 (neurexin 3)
- foxb1 (forkhead box B1)
- nrxn1 (neurexin 1)
- cpeb3 (cytoplasmic polyadenylation element binding protein 3)
- cntnap2 (contactin associated protein 2)
- rgs14 (regulator of G-protein signaling 14)
